Organism: Homo sapiens
Source: ChEA3 tissue library, osteoblast
Content: genes co-expressed with the factor in samples of this tissue

Co-expressed genes (300):
TSLP, ALX1, PLBD1, POPDC3, DDI2, BMPR1B, PPFIA2, HCG22, LAMA1, RXFP1, RP11-115N12.1, EN1, OLFM2, HSPH1, CAPZA1, RP11-322A17.1, XK, RPP25, PLA2G4A, DLAT, SLCO1C1, MEAF6, RP11-432M8.8, OSBPL11, RP11-178C3.1,
ZNF670, C22orf42, NAA50, PIR, PPM1AP1, PLAA, PBDC1, DNAJA1P5, GSPT1, CTC-428G20.1, RPAP3, KYAT3, MSANTD3-TMEFF1, ELOVL4, GNPNAT1, ZSCAN12P1, GSTM4, PWP1, TRPC3, TRAK1, NKAPL, SLC18A2, CFAP90, AC073621.2, BASP1,
AC254952.1, USP16, POM121B, CHUK, NANP, MAK16, RIT1, GOLT1B, PDE3A, ANXA5, SAGE4P, ACER3, ELFN1, KBTBD8, SMIM15, AMD1, COL5A3, TYW3, CTD-2021K4.1, ZNF454, TRDN, AKR1B10, RP11-685B14.1, ENPEP, RPSAP70,
UBE2K, SELENOI, ASXL2, KPNA3, GUCY2C, JAKMIP2, UBE2FP1, RP11-486M3.3, CHORDC1, ATP8A1, SRFBP1, RIOK2, CENPBD1P, PCYT1A, CCNJ, LANCL3, HTR7, ELOVL2, SLC36A4, VSTM4, CDYL2, ENTPD3, KITLG, LGALSL, NQO1,
ARPC5, PAK1IP1, BLOC1S5-TXNDC5, TMEM270, RDH8, CTD-3105H18.4, RNF182, GMFB, SDAD1, FABP5P7, BRF2, CPNE8, MRPL19, WWP1, RIPK4, TOMM70, RPGR, API5, RBM27, AC008914.1, DDX21, SGCZ, CD2, VPS26A, ABRACL,
DNM1L, NRAS, TRIP4, GJD4, ARMC1, GTF2F2P1, NLN, MTMR6, RP11-98D18.7, RP11-364M6.1, TPM3P6, SOAT1, ANXA7, PRDM4, SPTY2D1, SNX25P1, LL22NC03-80A10.6, KRTAP21-2, DOCK4, CTC-412M14.6, B3GLCT, ZNF507, NETO2, RABIF, ACVR1,
C11orf58, SLC38A8, CCDC178, E2F3, NAA15, SRXN1, TIPRL, PURB, PGD, SNX12, TPSP2, SYT14, FBXO30, DCAF13, LARP4, RNF14, UGDH, PPIL4, UBQLN1, TDP2, SQLE, DDX1, GSKIP, GTF2E2, TNPO1,
GLRX2, SCML1, SSR1, LOC102724594, MPHOSPH10, SLC7A11, FCF1P2, GZMK, UBLCP1, TM4SF18, PPTC7, CCDC112, PAK3, TOMM20, KRT8P14, HNRNPH2, BDP1, RP11-409O11.3, RP11-210N13.1, KPNA1, AC006116.27, WWTR1, MAP1B, ZNF569, MTERF3,
GSPT2, TNFSF9, ABRAXAS2, PSMD1, RTL6, STRAP, MED1, HSD3B1, HSD3B2, CYGB, MPC1, NKRF, PANK1, FBXO45, BX842568.4, LTV1, PARVB, AP000275.65, WDR3, CEP83, ZNF222, C6orf62, TNFRSF10A, AP5M1, ACTR3,
OGFOD1, TMEM65, ZNF271P, IDH3A, ITPRIP, ABCE1, CCDC43, TALDO1, DR1, NBN, GSTM1, MTRF1L, CCNYL1, CTNND2, SYNJ2, ADGRL3, PIGW, ZNF625-ZNF20, SNTG2, CALM1, BACH2, CCNY, RP11-366M4.11, LIF, SELE,
PLEKHB2, TPMT, MEP1B, MAD1L1, DLD, AP3B1, TRMT10A, AP1S2, PTP4A1, DEGS1, SH3PXD2B, PPP3R1, FABP3, MEMO1, RGPD3, ANKRD26P4, OSTF1, MPHOSPH6, SEMA6A, LRRCC1, FAM27B, ACTR2, STK17A, NUDT11, GLDC,
FAM124A, TPM4, SEPTIN7P5, XYLT1, TSPAN12, TM4SF1, ENTPD7, RECQL, QSER1, DYNC1LI1, FTHL18P, RIOK1, ZNF878, TNMD, EXOC5, ABC13-47488600E17.1, BBS7, SEH1L, CSGALNACT2, TSPAN7, ADCY1, NPL, RP11-1K3.1, DPY19L2P4, KCNE4

Transcription factor: HNF4G (hepatocyte nuclear factor 4 gamma)
